Transcription factor: TEF (TEF transcription factor, PAR bZIP family member)
Species: Homo sapiens
Database: ChEA3 tissue library, muscle
Content: genes co-expressed with the factor in samples of this tissue

Co-expressed genes (300):
CBX7, LRRC20, MYOZ3, PLPP7, CHRNA10, SEMA6C, TMOD4, TADA2B, TMEM38A, PROB1, ART1, DYRK1B, DUSP26, ANKRD23, LDHD, ASB16, FOXO4, IPO13, ILRUN, KCNA7, SEMA4D, CACNG6, PEX5, UBAC1, NEURL1,
ASB10, PHKG1, HJV, ANK1, TMEM143, FXYD1, ADSS1, GAMT, KCNS3, STBD1, LRRC14B, AKAP1, KCNJ12, CAMK2A, UBE2D4, SHISA4, CACNG1, RPL3L, CRAT, EEF1A2, MAPK12, TCAP, PIP4K2B, CLIC5, TCEA3,
PPP1R1A, SCN1B, ACADS, KCNJ11, PYGM, COQ8A, PGM1, PEBP4, FBXW4, TMEM52, C22orf39, SLC24A3, NMNAT3, FHOD1, RXRA, CNKSR1, SYPL2, PRKCQ, PPM1J, ALDH5A1, DVL1, MAPT, ST3GAL3, CAMK2B, CNNM4,
DUSP29, NATD1, VPS4A, KLHL38, PDK2, FITM1, THRA, ARX, AGMAT, BTBD6, NLRX1, ZNF784, COX6A2, DENND4B, ALKBH5, SRRD, RNF10, DMTN, OGDH, ATP2B2, KIF1C, TRIM7, KBTBD12, HIF1AN, ZNF76,
TNNC2, RPUSD4, OSBPL1A, HADH, DNASE1L1, RSAD1, GYS1, ARHGEF10L, FHL3, POU6F1, TSPAN7, IMPA2, MYADML2, NOL3, MVB12B, NKAIN1, LBX1, PRKN, SLC25A42, MYOZ1, SYNPO, AP3S2, STAC3, PRPH2, PLA2G4F,
GPD1, CACNB1, GOT2, ACHE, CIROZ, RGMA, FYCO1, PTP4A3, MAF1, ZNRF1, WDTC1, DCAF11, PACSIN3, HHATL, RNF157, STIM1, PARVB, LMO1, MACROD1, IDH2, PHYH, CRY2, CLEC14A, MYLK2, MEF2D,
ASB8, SETD3, RTN2, CLYBL, SAMM50, SDHA, CASQ1, FAM50B, FAM220A, DUSP28, SATB1, TRAK1, ALDH1L1, ACADVL, MAOB, NUDCD3, DEXI, DBNDD2, SIRT3, FAM78B, NGRN, CMBL, CCDC69, TRIM54, CARNS1,
COQ9, USP19, DUSP13B, COQ7, FEM1A, ATP2A1, KBTBD13, NDRG2, TFEB, ENO3, C19orf47, FASTK, GPT2, APOBEC2, CUTC, ARAF, ECH1, PGAM2, PFKFB1, RILP, TNNI2, MLLT6, ZNF853, MBP, MARCHF2,
RNF123, MB, JPH1, SLC25A11, EIF4E3, ASB12, ADHFE1, D2HGDH, SLC29A2, FBXL17, GPR157, EEPD1, WDR62, SLC25A12, MDH2, SGCA, SBK1, DGLUCY, LSMEM1, CACNA2D3, MYBPC2, CDNF, PPP1R3F, USP2, GIMAP6,
DCUN1D2, DHRS7C, TECR, ALDH4A1, CD38, CTDNEP1, PLAAT1, SLC37A4, RORC, KANSL3, VWA7, YIPF7, SGCG, MIEF2, S100A1, TRAPPC9, SMTNL1, DCAF6, CAMK2G, ACSS2, CLUH, CPT1B, GPT, SMTNL2, BHLHE41,
ST6GALNAC2, ATPAF1, EPM2A, KEAP1, STAT5B, FAAH, NRDC, LINGO4, CAND2, UBE2QL1, GIMAP7, TBC1D17, AKTIP, ACO2, PFKM, FBP2, MAMSTR, UBL4A, CLCN1, COQ10A, BIN1, MECR, PERM1, NDUFV1, MRPL38,
DYNLL2, UBE2G1, KCTD2, NFE2L1, UCKL1, CA4, GIMAP1, P2RY2, SCN4B, PPP3CB, DCAF8, DUSP3, DCAF5, LMOD3, EXOC3, SRPK3, PDE4A, PLCD3, HSPA2, TLE2, NDUFS2, HDAC11, SIRT5, IL17D, HSPB8
